Compounds and their targets, DGIdb
Organism: Homo sapiens
Each line gives the genes, then the name.

TOP1 (DTC) -> PLUKENETIONE A
TOP1 (DTC) -> 10-(4-PYRIDYL)CAMPTOTHECIN
TOP1 (DTC) -> 2-(P-HYDROXYBENZYL)PRODIGIOSIN
TOP1 (DTC) -> AESCULIOSIDE IIE
TOP1 (DTC) -> AESCULIOSIDE IIIC
TOP1 (DTC) -> 9-PHENYLIMIDAZO[1,2-H][1,7]NAPHTHYRIDINE
TOP1 (DTC) -> CALOTHRIXIN A
TOP1 (DTC) -> AESCULIOSIDE IIIE
TOP1 (DTC) -> (20S,21S)-7-CYCLOHEXYLFLUOROCAMPTOTHECIN
TOP1 (DTC) -> AESCULIOSIDE IVC
TOP1 (DTC) -> O-METHYLCALOTHRIXIN A
TOP1 (DTC) -> SOPHORIDINE
TOP1 (DTC) -> LAMELLARIN D
TOP1 (DTC) -> N-(4-CHLOROBENZOYL)EVODIAMINE
TOP1 (DTC) -> 3-HYDROXYEVODIAMINE
TOP1 (DTC) -> CALOTHRIXIN B
TOP1 (DTC) -> 3-AMINOEVODIAMINE
TOP1 (DTC); TOP2A (DTC) -> 3-FLUOROEVODIAMINE
TOP1 (DTC); TOP2A (DTC) -> SIMOCYCLINONE D8
TOP1 (DTC); TP53 (JAX-CKB) -> PRODIGIOSIN
TOP1 (NCI) -> NEW AGENTS
TOP1 (TTD) -> CZ-48
TOP1 (TTD) -> Topetecan
TOP1 (TTD) -> GENZ-644282
TOP1 (TTD) -> NANOPARTICLE SN-38-ENCAPSULATED MICELLE FORMULATION IT-141
TOP1 (TTD) -> POLYGLUTAMATE CAMPTOTHECIN
TOP1 (TTD) -> GZ402674
TOP1 (TTD) -> B-Lactams
TOP1 (TTD) -> NAMITECAN
TOP1 (TTD) -> PEN-866
TOP1 (TTD) -> INTOPLICINE
TOP1 (TTD) -> Belotecan hydrocholoride
TOP1 (TTD) -> EQ-917
TOP1 (TTD) -> XMT-1001
TOP1 (TTD) -> ELOMOTECAN HYDROCHLORIDE
TOP1 (TTD) -> DRF-1042
TOP1 (TTD) -> DFP 13318
TOP1 (TTD) -> Sphingosomal topotecan
TOP1 (TTD); HIF1A (TTD) -> DAVAMOTECAN PEGADEXAMER
TOP1 (TTD); TOP2A (TTD) -> MLN-576
